# NAD+-protein-aspartate ADP-ribosyltransferase activity

Organism: Macaca mulatta
Source: Gene Ontology annotations
Aspect: molecular function
Evidence codes: IBA biological aspect of ancestor; IEA electronic annotation

Catalysis of the reaction: L-aspartyl-[protein] + NAD+ = 4-O-(ADP-D-ribosyl)-L-aspartyl-[protein] + nicotinamide.

Genes annotated directly (2):
- PARP1 (poly(ADP-ribose) polymerase 1): enables, IBA; IEA
- PARP2 (poly(ADP-ribose) polymerase 2): enables, IEA; IBA

Genes annotated directly: enables, IEA (10):
- PARP16 (poly(ADP-ribose) polymerase family member 16)
- PARP3 (poly(ADP-ribose) polymerase family member 3)
- PKM (pyruvate kinase M1/2)
- LOC717978
- PARP12 (poly(ADP-ribose) polymerase family member 12)
- TIPARP (TCDD inducible poly(ADP-ribose) polymerase)
- PARP4 (poly(ADP-ribose) polymerase family member 4)
- PARP11 (poly(ADP-ribose) polymerase family member 11)
- TNKS2 (tankyrase 2)
- TNKS (tankyrase)

Identifier: GO:0140806
Parent terms: is a NAD+-protein mono-ADP-ribosyltransferase activity
